# TG(16:0/20:4(8Z,11Z,14Z,17Z)/14:1(9Z))

Organism: Homo sapiens
Source: Harmonizome dataset HMDB Metabolites of Enzymes
Set type: metabolite
Association: protein-metabolite associations by manual literature curation
Measurement: association by literature curation

Genes (34):
APOA1 APOA4 APOA5 APOB APOC3 APOE CD36 CEL CES1 CETP CPT1A CPT1B CPT2 DGAT1 DGAT2 LIPA LIPC LIPE LIPF LIPG LPL MGLL MOGAT1 MOGAT2 MOGAT3
MTTP P4HB PLB1 PNLIP PNLIPRP1 PNLIPRP2 PNPLA3 PNPLA4 SLC27A1

Link: http://www.hmdb.ca/metabolites/HMDB44534
